# positive regulation of uterine smooth muscle contraction

Organism: Homo sapiens
Source: Gene Ontology annotations
Aspect: biological process
Evidence codes: IBA biological aspect of ancestor; IDA direct assay; IEA electronic annotation

Any process that increases the frequency, rate or extent of uterine smooth muscle contraction.

Genes annotated directly (3):
- OXTR (oxytocin receptor): involved in, IDA PMID:6278592
- OXT (oxytocin/neurophysin I prepropeptide): involved in, IDA PMID:6278592; IBA; IEA
- GPER1 (G protein-coupled estrogen receptor 1): involved in, IDA PMID:21427217

Genes annotated directly: involved in, IEA (5):
- ABAT (4-aminobutyrate aminotransferase)
- ADRA2B (adrenoceptor alpha 2B)
- TACR1 (tachykinin receptor 1)
- TACR2 (tachykinin receptor 2)
- TACR3 (tachykinin receptor 3)

Identifier: GO:0070474
Synonyms: positive regulation of myometrial contraction; positive regulation of myometrial smooth muscle contraction; positive regulation of myometrium contraction; up regulation of uterine smooth muscle contraction; up-regulation of uterine smooth muscle contraction; upregulation of uterine smooth muscle contraction
Parent terms: is a positive regulation of smooth muscle contraction; is a regulation of uterine smooth muscle contraction
Regulates: positively regulates uterine smooth muscle contraction
